Transcription factor: MYB (MYB proto-oncogene, transcription factor)
Organism: Homo sapiens
Source: TFLink, small- and large-scale evidence (part 1 of 4)

Targets (14183):
KCMF1, MYO1G, ZNF354A, TFR2, KAT2B, ZNF611, DYNLRB2, ARSL, FNIP2, PARP1, UROC1, FBXO45, TIGD7, GLB1L3, MGAT1, SNRNP200, SNRPA1, TDG, GPD1L, MMP8, POU2F1, RASGRP4, TMEM116, NDUFS4, STAG3,
LAMB1, SEPTIN12, AMBP, VPS35, CTSA, IFFO2, TIMCC, SLC9A5, HS3ST5, DNAH10OS, ARPC5L, RHOQ, SNPH, ERI2, SEC61A2, RXRB, ZFP69, APOL1, AVL9, STX8, AUNIP, DNAJB1, TRPM7, GRIK4, FAM171B,
HAAO, PHC1, PPP5C, LOXL1, TSPYL1, RHCE, TLE6, PPIC, GBGT1, DDX4, ZKSCAN7, ILF2, GLYATL2, TSN, SHISA8, ALAD, KDM5A, ZDHHC7, TTC24, NUDT11, CHMP6, GGT7, COXFA4, MIER1, PANX2,
FARSB, SGPP1, CDK2AP2, ZNF579, ARRDC1, USP10, PILRB, LAMB3, GSDMA, TRAJ4, STAM, AFG2B, DNAJC28, BSPRY, RBPJL, ZNF718, ERMARD, DUSP3, IRF2, GYPE, PTGDR2, DGAT1, PARP2, ABHD1, AXDND1,
ABHD5, HOXB2, RGS9, EPRS1, YBX3, ITPA, ARL6, IFIT2, THAP2, TTC4, JADE3, CBLN3, C1QTNF6, CCNG1, NBL1, PLD4, BAHD1, ARHGAP5, LRTM1, KLHL17, ATOSA, MAF, CHKB, RPS9, INTS13,
CD59, SOS1, HNRNPA3, ZBTB45, ADCY3, NCDN, SCO1, SCG5, AGBL5, CCR1, MPIG6B, KALRN, MLH3, TADA1, NF2, FPR1, SLC39A11, ARL16, SLC25A46, DCAF8, SEC23IP, CCDC97, PPIP5K2, ZBTB17, AURKB,
APIP, MRPL33, ZSCAN5A, PLCB3, EP300, RTRAF, BCL9L, AK2, TRAIP, S100A6, NOD1, SMOX, GABPA, PPT1, BLNK, SAMSN1, CCDC171, ELN, APOD, ZNF790, FBF1, TRAF4, TMOD1, PRDM15, HRK,
UBE2Q1, GALNT7, HOXB6, SLC25A1, STMND1, CIZ1, TAF11, HMHB1, CEP131, ADO, EARS2, ZNF90, GADD45A, HCFC1R1, SLC45A4, CHPF2, GLI1, P2RY2, ENY2, SLC71A1, PPARGC1B, VRTN, MTIF2, TUBD1, IGLV11-55,
CHIC2, PNPLA1, MEIOB, CADM4, RSRP1, JPT1, GNPAT, CKS1B, MEPCE, SLC35B1, RPS5, NARS1, OAS3, BORCS8, TNFSF9, DRC4, FAM110D, ZZZ3, NDUFS3, FAM89A, FERMT1, LDLRAP1, SERP1, SLTM, CDCP2,
FOXO6, ZNF746, UPF1, MICALL2, MAPK9, TGIF2, CIB2, AHDC1, PANK3, PRXL2A, LRRC42, MTRF1L, EPHA10, SH2D3C, CLDN12, MATR3, ZNF446, SOX6, FPGT, LSM11, PTK7, OST4, NPRL3, RUVBL1, VSX1,
TRAV40, MARVELD1, SLC25A19, RNF32, CCDC148, HIPK1, KCNJ5, BRME1, PIPOX, BBOX1, SORT1, PPP3CC, EPM2AIP1, KCNQ3, PRR32, FBXW11, POLR2I, PGPEP1, ACAA1, ORC4, PPP1R3G, RIMKLA, TSPAN31, ZYG11B, WNT11,
TKFC, ABCD4, CRELD2, PML, PPP1R1B, CTTNBP2, PLEKHG5, CETN2, TMEM63B, UBE2O, ZNF462, EEF1D, FST, TMC4, LSM14A, USP8, TNFRSF8, STAT4, PSKH1, CGRRF1, TNFRSF12A, SELL, ZNF850, NAP1L4, ZNF671,
ZRANB2, DNAJC4, RSAD2, ANAPC2, CPS1, MTRR, OSR1, ZNF391, ZNF654, SH3PXD2B, BRD9, SREK1, SMARCA2, USP45, TET2, SARAF, UFC1, SIKE1, NRBP1, FER, ZNF493, STX6, JUND, IGLL1, SACK1F,
ZBED3, SETDB1, FMN1, OGN, NVL, SEPTIN7, ARHGDIB, DTD1, IZUMO4, FKBP14, PTPN2, GNG12, KIF6, C16orf46, CDC37L1, GPRASP2, SEMA3F, ABHD6, KCNB2, MORN4, ERCC6L, ACTR8, BMPR1B, NOA1, NDUFA2,
BCL6, FAM53B, ZNF548, SLC23A2, MIOS, ATG9A, ADAMTSL4, CHUK, TRAK1, NAGK, RPS16, HSPA5, CCDC163, ZNF195, TPH2, RPIA, HAT1, CYB5D2, PRKCQ, DCTN1, CHN2, DPH1, NLN, DNAH8, ELAVL1,
CNOT11, ANKRD27, SELP, TOMM20L, MLLT11, RWDD2B, FECH, CSNK2A2, MROH8, MVK, FAS, PRKCH, SIDT1, HNRNPH2, KCNN3, DAB2IP, DCAF5, NCAPH, CREBRF, IGKV1OR2-108, TMEM105, CDH11, MARK4, ERCC6L2, DNAJC12,
PSG1, GLRX3, GINM1, LCT, STXBP1, ARMH3, DYNC1LI1, PCK2, ALLC, UBA6, BDKRB2, BLOC1S5, IGFBP6, PDE6G, ARHGAP30, PROC, KRI1, CEP192, FCGR2A, PIKFYVE, ZNF41, PRELID2, CPLX3, DOP1B, TCF20,
TTC1, BCHE, PDXP, AMACR, GABPB1, PHC3, CCNH, UMPS, TRAJ11, DNASE2, EFHB, GMPR2, CNOT10, NXT2, SIT1, CENPM, CENPN, ATG12, GMPPB, TMEM141, SLC39A4, PRX, ADM, H3C15, FMO4,
RFX8, AGPS, ZNF473, TMED7, BAP1, IFT80, RIOK2, HM13, ZNF43, CALB2, NUF2, XPNPEP2, EIF4A3, MND1, FEM1B, JDP2, CBS, SCPEP1, ACTR10, CENPK, ISG20L2, ECHDC3, PRPF40B, SNAPC2, RPS23,
GABRR2, SWI5, PUDP, TAGLN2, EHMT1, ATXN3, EEF1AKMT3, RTL6, CNTN2, RIGI, RPP38, CCNC, MUC1, CTCF, DHRS3, ZNRF3, SPAG17, TG, SLC4A4, MAFF, C2orf92, CORO2A, EIF1AD, MBLAC2, RNF213,
TMEM177, MDS2, HOXA10, HIVEP2, GDE1, NPLOC4, MAFB, ARID3B, CADM2, EPN2, PCCB, GAREM1, FBXO34, ATG4C, RNF182, HOXA9, OXR1, VPS41, PABPC1L, SLC10A7, MITF, CDC42, MTO1, CWC25, CCDC186,
ARL2, HECTD2, SYNE2, AAK1, C15orf61, MTCL1, RIT1, SLC8A1, NMRAL1, THOP1, EXOC3L1, SETDB2, ARK2N, TRAPPC5, ZNF502, FDXR, LOC102724594, ZMYND12, PRKAB2, QSOX2, ZMYM6, GLRA2, ZNF33A, RPS6KB2, B4GALT7,
RNF222, WDR7, CD1B, ZNF764, IDH3G, SLC39A13, ZHX2, CFDP1, NBEAL1, ANKRD13A, HDDC3, MOV10, IDS, ZNF701, ZNF79, PHOSPHO2, WDR24, ITIH1, AGMO, PTBP2, NMBR, CA7, ZKSCAN4, PLXNA3, ZNF836,
OGA, C1QTNF3, ILF3, AGGF1, SGCA, ATM, APTX, CD58, DNAJC17, PHF20L1, NMU, RFC4, PM20D2, BANF1, NDUFV3, PXMP4, MAPK1, ZNF655, FASTKD3, BLZF1, SP100, ARFIP2, PACS1, MIA, HGS,
AKR1B15, WBP1, CD52, SP140L, CACNB3, CEACAM19, MRTFA, ACADVL, CAB39, IP6K1, ECE2, GPKOW, TCF12, ADAMTS1, KHDC1, FAP, TSTD2, NBPF3, HAUS8, IPO11, NABP2, MEGF11, FAM3C, IFNLR1, STAC3,
TBC1D8, ZNF346, HES1, ZCCHC17, RABL3, FLI1, NCCRP1, ZDHHC2, DHX8, TMEM169, LY86, PSMA5, ZNF805, PTK2, NAB1, VTA1, SLC9A7, RAB24, LTBP4, CD79B, RPRML, MTFP1, PAK3, FGD2, ST8SIA6,
NAXE, EPHA6, GPATCH8, KCTD15, GEMIN4, PDCD2L, CCDC92, ZC3H11A, MYBL2, MYORG, CMKLR2, STIMATE, ZNF646, GCFC2, PLA2G2D, ZNF367, ARMC12, POLR1G, POLG, TOLLIP, PLAU, LRRC28, CCDC47, TBC1D10C, CBLL1,
LIX1, PDHA1, SFXN3, ACER2, H1-5, ZBTB11, TTLL1, ARFIP1, CGN, BHLHE22, AVPR1B, HINT2, PIGM, RD3L, RASAL3, ZNF783, ZNF699, ELP5, FNIP1, HEXA, TIMM17B, PPFIBP1, TMEM53, TRIM45, ALG3,
CNTNAP1, IGFBP7, UBA7, FYTTD1, NAGLU, PLK1, PTAR1, TTC28, HAUS1, SELENOK, TSKU, FSTL5, OR4C3, TMEM268, COLQ, DAPL1, GAPDH, NOL8, NUP153, BEST3, ANAPC7, MATCAP2, OSBPL8, ARID3C, FADS3,
CDC42SE2, TLK2, SSR4, NAT10, HDAC1, COX17, COPS4, WARS1, APOBEC3A, PROSER2, DYRK4, INPP4B, ZNF572, KATNA1, SPSB4, SCRIB, BLOC1S5-TXNDC5, RHBDF1, KCNAB2, FAM241A, PRKAA1, MSC, SH2D4B, INPP4A, ZBTB48,
ADCK5, TBC1D15, ATP1A2, IMPDH2, LYSMD4, MAP1LC3B2, COX16, CNKSR3, ICOS, CDCA7, GNAS, ZNF66, WIPI1, DNAJC27, HP, IMP3, ZNF829, LDLR, GLUL, TOE1, RPL7A, SLC30A6, SRR, RFWD3, REXO5,
POLR1C, NR1D2, NPL, CLUH, ELFN2, EBF4, MGME1, TIPRL, B4GALT1, EFCAB6, CFAP92, FAM13A, TRANK1, TRBJ1-1, BRD10, AKR1A1, MOK, TTC21A, GOLM2, TMEM39B, MYLIP, SMARCD3, XKR7, DUSP5, RNF5,
LGALS1, CHSY3, DRC3, CDPF1, ST6GALNAC3, AKT2, SIK2, CLNK, RBM26, MSI2, PLA2G12A, VAMP1, INO80B-WBP1, DDX41, GTF2I, ZFP28, ADAT3, PFDN5, SSBP1, RIPK1, PMS2, PLP2, TRIM21, CXCR6, BEST2,
MED16, MISFA, AKAP11, TMEM185B, C9orf40, TSPAN33, COL2A1, CAD, LAIR1, FNDC3B, RBX1, KDM4C, FFAR3, SNN, CSPP1, MPHOSPH8, SEC14L2, KSR1, HYKK, EXD3, VARS1, ADSL, RNF4, RPN1, NUP50,
TNNI2, USP33, TARBP2, PHF21A, BLVRA, RIBC2, SBDS, RPS6KB1, RTTN, ATF5, HDGFL3, ZCCHC8, PPP1R12B, C5AR2, UBE2A, SLC25A27, MEF2D, IQCC, SDF2L1, VPS4B, ZNF571, LTB4R, GANAB, BEND6, SLC37A3,
TSPAN2, SF3B4, APH1A, TGFB1, ZC2HC1A, VPS35L, VPS9D1, NTMT2, BMPER, TRMT2B, HERC3, IP6K2, SLC31A2, EPHB1, LXN, RNF216, SMG8, BRDT, PITHD1, FANCB, AP2B1, UBE2T, RPL32, PAK4, DPF1,
MYD88, SIM2, MIB2, PBX4, TGM6, AGPAT2, PREB, SLC30A1, FAM114A1, C5orf47, PNPLA6, OXA1L, ESF1, SLC25A32, BSND, B3GNT8, PRUNE1, ALG8, GNAL, PUS7L, PARP3, ACBD7, CACNA1S, NBAS, FUCA1,
C1GALT1, SIRT2, PHLPP1, DPM2, KCNIP1, NUDT9, ANKRD50, SEPTIN3, GLP1R, BRAP, ELOF1, NANP, LRRC45, ERF, SRRM3, CEP70, TCF25, ANKRD40, FGFR1, TMEM64, TMEM37, TFB1M, SHISA2, DNAAF3, MED11,
SLC24A1, POLE3, TTC7B, F11R, HIC1, SMPD4, TRIB2, MED21, NFIC, TFRC, KIR3DX1, PRR5, RALY, SLIT3, SMARCA1, GPC4, PANK4, DNAJC25-GNG10, MRPL11, CPSF1, EGF, PPP2R1B, DHX40, SLC43A3, ZNF189,
PGGHG, ATRAID, WIPF2, SLC61A1, LRRFIP1, RGS3, SOD2, RNF31, SYTL3, ECE1, ABHD14B, ZNF527, KTN1, RBM4B, SAMD3, ZNF516, MCCC1, TFPI, LIG1, SHOC2, WFDC2, CNPY2, ATOH8, NCOA4, ZNF689,
PTK6, TULP2, WHAMM, CNIH1, ZFP30, ATR, TRIO, SNX8, RFESD, NUP155, SLU7, NDUFB5, HESX1, VGF, MANF, FRY, CRLF3, CEP20, SIAH2, FHAD1, MEOX1, MCTP1, PQBP1, PHKA2, RFX1,
DHFR, IKBKB, UPRT, CASP7, HNRNPLL, SCGB2A1, ZBED8, SLC39A1, UAP1L1, SYS1, ADGRG5, CHRAC1, ZBTB35, ILDR2, ADPGK, GALNT6, ZNF85, TMEM129, LSM10, PBX2, ZNF443, SRSF11, BEND5, GTF2IRD1, ESYT3,
ARID4A, UBQLN4, DLEU1, MAD2L1, CPA1, HSPA14, RCN1, RBAK-RBAKDN, NOG, CENPX, IARS1, ACSL1, SCN3A, NUDT4, PPIF, YAE1, FUT8, ZNF630, GPR148, RNH1, CRIP2, BRD2, AGR2, NUP133, APPBP2,
FAM220A, CACNA2D2, UBE2Z, DENND2B, TMEM9B, GUK1, CACFD1, TRPM8, ASPDH, CFAP276, C3orf18, FAM124B, BARD1, NGDN, PLEKHH2, WFDC5, IGSF8, WDR87, CTTN, POLR3E, USP3, RETREG1, TCEA2, TRABD, BLTP3A,
SRGN, FAM219B, ICAM3, CYP39A1, FAM228B, FCHO2, NME3, ELP3, ANKRD65, PABIR3, SSBP3, NPR1, STMP1, SRGAP3, MVB12A, CCDC85B, RANGAP1, TNFRSF21, PTGER4, CDC25C, TRMO, TRAJ20, KLRC1, RER1, RUMY1,
HUNK, TIMM23B, DNAAF9, NAP1L1, ACTN4, TLCD3A, ASTE1, WNT5A, TBC1D10B, SERINC4, COL9A1, FMNL2, NT5DC2, SUMO3, PLCG1, RPS13, RUSF1, SYT3, PGRMC2, NPBWR2, ZNF653, NARF, MRPL22, RTL8B, CEBPZOS,
MCAT, PARD6B, MRPL57, FAAP24, DHX57, ABAT, DGKQ, ZBTB40, FAM227B, ETNK1, CYB561D1, TLNRD1, DROSHA, INHA, DPYSL2, TNPO1, LLPH, ZNF75A, HOMER1, TFAP2A, TRIM62, HEMGN, RAB3D, SIRPB1, ALG9,
TMEM131L, MRPS18C, PIH1D1, IFT140, ZNF331, LIMD2, VGLL2, DBNL, LRRC38, CR2, SPRED3, MYG1, SDHAF2, PLS1, ZFP64, AP1S1, MIMS1, PSMF1, UEVLD, MYL12A, STK16, RBM34, MRPS18A, NUS1, TGFBR1,
CFAP221, KCNE2, ADCY4, SNRPB2, ZNF121, HVCN1, BRSK1, DONSON, KCTD10, BAG4, VGLL3, UBA2, TMEM245, ERBB3, CASTOR3P, DAGLB, EIF4E3, ACAT2, MTX3, NKIRAS1, SETBP1, GABPB2, CCDC40, ZNF839, CAND1,
TRIM24, UTP4, PHF20, PKD2, INF2, TEX19, KMT2B, ZNF670-ZNF695, ARMC2, PREPL, ATRX, CALHM2, TMEM94, GARIN2, COQ5, CREB3L4, FGF9, UBASH3A, MTIF3, ENO1, FBXO11, SAAL1, NOMO2, DOK1, ZNF490,
ID4, ERP29, ATP1B3, PLPPR2, MAGEH1, COL21A1, IL2RB, KCTD2, IMP4, NUP42, ZNF277, NFYC, PFKP, MED10, ZGPAT, RPL37A, TRAPPC12, IMPACT, CEBPB, PIK3C2A, DDX50, ARHGEF40, TMEM52B, SETD9, TMEM147,
TMEM72, CYB561, GCNT1, ATP6V0C, NFXL1, CYB561D2, ZNF470, CCDC192, ZNF791, OSER1, MYO6, APC2, ZNF438, GPR18, CCDC80, PDLIM2, DYNLL1, METTL6, RTN4R, CDO1, KCNS3, PLCG2, FOXF1, CLCN6, C1orf21,
NEDD1, AKAP5, SAP25, TIFA, C19orf25, AARS1, MAP3K1, SEZ6, CEACAM21, UTP23, GSTCD, YAF2, UXS1, OTUD7A, SNX19, LOX, IFI6, PRELID3B, IFT70B, ZNF350, SIPA1L1, SAP130, C17orf100, GET3, SNX33,
EIF4G3, KIF21B, SYNGR4, MTHFSD, PRSS48, MRPS15, CCR4, PDIA6, ZNF17, CUX1, TMEM200B, RAB33A, FBXO2, ACYP1, TRAJ12, LAMTOR3, RPS28, ZNF485, HHEX, FUBP3, NAPEPLD, SLC12A8, CPN2, DDX27, LOXL3,
CHMP3, USP21, RAPGEF1, PDRG1, ANKRD23, RNF145, DHX36, TRAF1, TBX2, DACT3, CDC27, TIAM2, NOB1, MIIP, LOC440313, SLC35E1, FHDC1, CD5L, METTL25B, SLAMF1, MEN1, LEPROTL1, SFTA2, ATP6V1F, HRAS,
ABCG1, SOBP, TMEM150B, GNAZ, CARD8, NCAM1, PAQR3, FOLR1, CREB3, KCNA10, WAPL, FAM229B, CHPF, SARS1, TTLL12, PSMD11, CASC3, AGO4, TRUB2, H2BC14, GTF2IRD2B, SCRT1, UBE2L6, TNFRSF25, SYNPO2L,
KLHDC3, ACADM, TMEM230, ASB10, OSGIN2, VOPP1, CATIP, DNAJC2, NARS2, CALU, FLT1, ZNF724, ALDH5A1, SOCS4, SPRED1, MT3, TM7SF2, METTL13, PPP1R16B, SEC13, SLC29A3, KRT8, C14orf93, SALL4, DARS2,
HSPB1, CORO7, ATF7-NPFF, NBDY, SPATA2L, CALM1, NDFIP2, ZNF326, TMEM183A, GMPS, SUDS3, REEP4, BKGD, PEX11B, CUL4A, TMBIM1, ARL6IP6, CABLES1, OPA1, STYK1, STUB1, OGDHL, XPO6, RABL6, PAX9,
NCR3, WDR26, ESS2, TMTC4, ACVR1C, PRH1, TENT5C, PASK, TRIM32, NDUFS5, FADS1, PIMREG, CCNDBP1, ZNF565, PARPBP, TP53RK, NLRP6, SENP5, GNL3L, DERL3, TM4SF5, FGFR2, ERV3-1, UBE2F, TM9SF4,
ICE2, CCL25, SOAT2, RNF168, TBXA2R, ANKIB1, PXT1, KIAA1549, PRR12, LRRC61, CCDC191, FKBP7, CEP57, SH3PXD2A, VPS11, NUMBL, CFAP161, POLR3D, PCDHGC3, AP5S1, KCNF1, BIRC5, PDCD11, CIMIP1, NEDD8-MDP1,
DPH3, DICER1, KRT19, ZNF513, C8orf88, LRRK1, CRHR2, TASOR, SDHA, KCNH4, C3orf38, PCDH8, COPA, MB21D2, GPRASP1, DIPK2A, CSNK1G3, ANLN, POLR1A, CHD7, SFI1, PALM, UNC93B1, C7orf25, MYRF,
ICE1, PPP1R8, BLTP2, CCDC127, TNFRSF19, CD69, B3GALT6, GPR87, PDZD8, FHOD3, RUMY2, PKIA, CLSPN, CNIH3, DPY19L3, BBOF1, LRP4, MRPL58, RAPGEF6, VIL1, GPAT3, HPS4, TMEM69, MTUS1, MFSD8,
RNASEH2C, NDUFA1, KIDINS220, TNFSF11, MAP2K5, TBX18, CST3, EPB41L5, DCAF16, ABCG2, DISC1, CCDC12, E2F3, ZBTB37, ALG1, HPF1, HTR2A, DAZAP1, SPPL2A, ZNF705A, TNFAIP2, NT5DC3, GAR1, UBR7, ZNF48,
LMF2, C18orf54, SWAP70, TBC1D22A, ADGRF2P, NUP210, CDK11B, SLC9C2, DBI, ASB16, NINJ2, ADAMTSL1, MICU3, SLC35C1, SHOC1, RAB5C, DPYSL4, LILRA4, RHBDL3, TOGARAM1, HRH3, COA8, ZSCAN10, UAP1, MSR1,
CPLANE1, CDC42BPA, ARRDC3, EMD, ADRA1B, IMPDH1, AARS2, MAP4K2, ADD1, COXFA4L2, LEO1, POT1, HS3ST3B1, PROKR1, MAPRE1, TSPAN10, EEFSEC, BEX5, CEP290, LTA, CELSR2, PEX6, CCSAP, RPP21, SLFN13,
OIP5, COX7C, PKP4, HDAC9, PWWP3A, NDUFS6, DEDD, INSIG1, SYNGR1, CLDN4, HEMK1, TBCEL, TRAJ42, RPL36A, TRGV5, GPR39, SNRNP27, TNS1, JKAMP, SCIMP, PHACTR4, CDKL3, NSA2, IRX3, LRRC41,
SYNGAP1, BFSP1, SPMAP2L, STX17, PGM2, ZNF138, RRAS2, UBE2V2, EPHX1, STX1A, EP400, LZIC, CCDC141, DGKH, PCOLCE2, TP53TG5, GPR63, PDCD1LG2, KATNAL1, MRPL20, MARCHF6, CLN6, ANKRD33, CCDC6, DCTN3,
PDE8A, SNAPC1, PPID, EVPLL, NUP188, ALG13, GAB3, FRMPD1, RAB22A, TRMT44, MACROD1, IRAK1BP1, CD9, HSPA4, KRTAP21-3, PCMTD1, NTSR1, SYNPO2, DYNLT2, ANKRD2, RAPGEFL1, HOATZ, TAF3, RBFOX2, ZNF808,
DRD3, POLG2, TWIST1, CCDC122, SEC31B, USP22, DNAJC5, CDK5RAP2, CDC50A, DYSF, FHIP2B, CERK, ZNF616, DUSP7, TSGA10, COIL, ZGLP1, ERG28, SHLD3, SLC5A5, ZDHHC3, CAPN3, ESD, MICOS10, RILPL2,
RAB11A, EPHA3, LAMC1, NUDT17, TMEM80, LYAR, PEA15, RPL10, CLASP2, SCAMP4, APLF, ARPC4-TTLL3, MSANTD3, ARHGEF38, DDX47, ADORA2B, PAQR9, CEL, LTF, TDRD9, COL17A1, PKD1, SHB, COA3, ANKRD20A2P,
JUP, LFNG, MEF2A, MFSD6, MFAP2, MARS1, CCDC194, BANK1, USP5, SCAMP3, APOBEC3B, NCAPG, PGM2L1, KAT2A, RBM6, NTAN1, SRPRB, CACNA1H, CELSR1, CIDEB, ELOVL4, NXF1, KLRF2, TEDC2, NCK2,
SMAD5, RTN4RL2, PRKCSH, CREBBP, MIMS2, GPHN, ANKRD13B, TNFSF12, RAP2B, MAP3K7, PSME3IP1, FRMD3, PGAP4, FXYD1, ACOT7, MSRB1, DHRS4, DHRS2, EXOSC9, CEMIP2, SEL1L2, KRT17, SIX4, TRPM4, FAM43B,
GLOD5, CYLD, ZNF319, UFM1, PARP10, PPP4R1, ZNF569, PDCD5, EIF3E, SACK1A, TTI2, HSPBP1, RNFT1, PHF14, SHMT1, ZSCAN16, INTS6, AK5, SULT6B1, ETFBKMT, ZNF324B, BAP18, CCT8, ESPL1, IGHJ3,
AGPAT3, ZSCAN22, ZNF347, SSR2, ABTB2, EBPL, CCDC152, CPPED1, FOXO3, AQP6, HCST, CASP3, BAX, CYB561A3, PPRC1, EGLN1, XKR5, SELENOO, IGFBP3, KCNJ2, PEX14, CC2D1B, ATAD1, VIPAS39, TRIM34,
SLC37A2, ZNF580, RPS15, GLT8D1, EPHB4, HSPA9, ARIH2OS, INSR, ZNF260, YPEL4, TFCP2, MYLK4, DERA, TUBG1, EXOSC3, HEATR5A, MTERF2, B3GLCT, POLA1, CACUL1, FDX2, SLC25A51, ADAM17, HELQ, LIMS1,
GIPR, HSPH1, ZNF44, TMEM258, SORD, RNF167, LRP3, TEDC1, GALNT13, TNFRSF10A, POFUT2, LAG3, LRRN3, PSMB5, WRAP53, BCAR3, CLEC12A, RNF149, P2RX6, NEDD9, CAPN7, ANKRD17, KIAA1328, KREMEN2, PPP1R14B,
RIN1, ACY3, KLRK1, IGHV4-39, HERPUD1, RPS25, QNG1, ARHGAP9, PDP2, TCN2, SLC15A4, CBFB, TRAV8-4, CASP2, CD300C, FBRS, IGF2BP2, GLRX, VHL, LMNA, STOX1, CEBPA, RND3, CLEC2B, MLEC,
ZNF253, PMEL, PLXNA1, DGKA, EFR3A, SEC61G, MTHFS, NINJ1, MYH11, SLC11A1, GALNT5, ARAP1, AATF, SLCO4C1, TGM4, TESC, FAM91A1, MOB3C, ASB7, PDE12, ZFP36L2, NAV3, DRC2, DLX2, CD248,
ECRG4, PRDM10, CEBPG, C16orf86, TMEM255B, GIPC2, DMGDH, TRAJ24, CA6, ACSBG2, TSLIG3A, CCDC78, CROT, CCNY, HSF4, MFAP1, CDH24, TRIB3, EIF3D, CYP46A1, DOCK11, FUZ, DAGLA, NMNAT1, TLX1,
KAT8, OR14A16, VDAC3, CBX2, CERS4, CEP55, ZNF20, PYM1, DCBLD2, CYFIP1, COPG1, NDUFA7, KMT2E, ELF3, ZMAT2, ETV6, WDR77, GAN, EPDR1, TOP1MT, OTULIN, NOTCH3, RAP1A, PLXNB1, TEX261,
TUBA1C, PLEKHH3, JAML, CLASP1, CASS4, LNP1, CPLANE2, TMUB1, LINC03040, ELP1, ZNF93, ADM2, ZNF37A, MSH5, HHLA1, GNAQ, ZBTB4, XRN1, PLCD1, D2HGDH, FBXO27, FOXN2, NAT9, CTNNBL1, STXBP6,
RPL5, PUM2, ZNF267, FGF5, FGF22, MORN3, IGFLR1, NAT14, PDIK1L, DNMT3A, TCTN1, KITLG, DLX4, BIN2, FPR2, GPR3, DGKG, SURF1, DCAF7, SLC25A25, KRTAP5-11, CCDC82, RNF38, USP4, FADS6,
TMEM217, TPSG1, ZNF813, CYP51A1, MAEA, ATAT1, MID1IP1, SENP2, ZNF431, CD2BP2, SLC27A5, RPAIN, MBD6, CCNG2, PPP1CB, B4GALNT1, JPT2, HERC1, SLC25A18, COPS7A, EFR3B, GGT5, RTKN2, HAX1, PDE3B,
FAM193B, FMR1, PAM16, ASIC4, N4BP2L2, NDC1, ALG11, SSH1, CFAP410, TPD52L2, ZNF335, RWDD4, PPIA, TBCK, ALDH4A1, STN1, CARM1, KIF4A, DIPK1A, PSG11, BMP1, SLC23A1, ARHGAP17, PRKACB, PLSCR1,
WSCD1, PDS5B, CEP170B, ZNF695, TNFSF4, SDC2, HELZ2, EIF2AK3, RPL13A, LIPH, INTS10, ZFAND4, PIP4K2B, CLVS1, TCEAL1, ZNF555, SYDE2, HMGN2, CASP4, RAB35, FOXH1, ITGB8, SLC67A1, PIGV, ATP8B2,
USP38, CYCS, RBM7, EIF2B5, MED17, OSBP, RFX3, TRBJ2-1, SLC18A2, CENPB, RPS6KC1, VPS28, HPS1, BEND4, MCF2L, FYCO1, SLC4A5, RPLP2, HSD11B1L, PHAF1, FASTKD5, MMP28, BTN3A1, UNC79, CDC42BPB,
TMEM78, DNM3, THEMIS2, PTPN12, NFIX, SIGLEC6, ETNK2, HINT1, WBP2NL, PDE4B, CIMIP4, ILDR1, LRRC1, CRNKL1, CD8A, AR, NAA20, ADSS2, DENND2C, AAMP, SNX17, PRSS21, ALS2CL, PIGL, TP53INP2,
ARID5A, HK3, SLC1A4, TRAV12-2, ZNF25, FAN1, HEATR5B, PTPRN2, SEMA5B, TATDN3, LRRC43, ZACN, CHMP2A, ETFA, TRA2B, PPARA, VASH1, RGMA, SARS2, PELI3, SDC3, ALKBH2, HDAC4, TMCO1, CUEDC2,
ZNF250, MYL4, MYO9A, CAV1, LEMD2, XIAP, SAMD4A, AP1S2, AKT3, ADK, COTL1, SERTAD3, WASL, VPS25, GJC3, HPDL, TREM1, XRCC1, SRMS, EID2B, SPG21, PPP5D1P, SLC7A8, DMBT1, LRRC8E,
WDR93, RAB3B, KCNK13, REL, CERCAM, ITCH, PDZK1, KDM5C, APBB2, ALG10, LY6H, COPB2, CHCT1, HEXIM2, SRRM5, OSBPL7, NEUROG3, LARS2, NID2, ZNF169, PTPMT1, CES3, NR3C1, UBAP2, ZNF35,
MED14, WDR3, CHN1, PGCKA1, PDE4C, NAA10, MAP7D1, PABIR1, PPP4R2, CD276, ACTB, PRSS56, GPC1, H2BC3, PLAGL2, DOCK2, SLAMF8, RPL12, STX7, PNPLA3, RACGAP1, DCAF11, SMNDC1, RNF169, NICOL1,
PTK2B, SNTA1, CBFA2T3, EPS8L1, RAG2, CEP152, ATMIN, GALE, TMEM238, ZSWIM4, LRRC47, RPS6KA1, RAB3IL1, H1-3, RPS7, HOXB3, GDI2, ADRM1, USP53, SLC36A4, NFKBIA, PIGK, RARA, HMSD, PLEKHA4,
DNAAF5, UBE3A, TYW1, CCDC77, IDH1, PPARG, ADGRD1, MNMIP1, ZNF830, MS4A5, ZSCAN21, TMEM143, GPR183, SETD1A, BRF1, LDB1, ENDOG, SIN3A, MTFMT, TMA16, ELK1, ZNF233, RUSC1, SOX18, ATIC,
SPACA6, ISLR2, STX12, CNDP2, ZNF573, C2CD5, KDM5B, PIGBOS1, CLDN3, ZNF239, RWDD1, RIPOR1, WDR6, DGAT2, SOST, STIP1, SPACA9, ZNF550, TGFB2, DDA1, GID8, EIF4G2, CCDC15, ECI1, PBX1,
LGALS3, MRPL34, CCNK, ZNF540, GGCX, SLC20A2, SH3YL1, RAB8A, TSHZ1, QKI, CNTNAP2, NMT1, GOT2, RPL19, SEMA3A, KLHDC8B, BACE1, VWA5A, MAPK10, DHRS11, DLG1, NDUFB2, FIS1, ATP8A1, STAT1,
SPATS2, FCHSD1, SLC60A1, RPL8, SAMD9, IL7R, LINS1, CWC15, KRT10, TXNL4B, FBXL18, CEP15, S100A9, CDHR3, GALNT14, OCIAD1, SLC22A4, DHODH, FLYWCH2, RBBP9, PPARD, CACHD1, ARHGAP40, PXMP2, CATSPERG,
CDV3, RFXANK, TUBA8, ARHGEF3, RPS17, TANC1, SLC51B, TMEM120B, PKNOX2, PTPRC, NDUFA13, BCL2L2, GTPBP1, MOSMO, CTSO, CCNB3, CFAP74, FAM76A, NDUFAF7, ACSL5, SELENOH, TCP11, USP42, VPS18, MALT1,
METTL26, PIGG, NOL7, GAPT, SLC38A7, ZC3H11D, KLHL33, WNT7B, DDB1, CRMP1, EPB41, APOC4, MS4A1, ARHGAP42, NAXD, PSME4, TMEM127, GPS2, ZBP1, SYF2, RPL29, CCDC136, LIMCH1, COLGALT1, FNBP1,
EXOSC10, SLC25A29, BPTF, SLC2A3, TATDN1, TMPO, PRKCI, MCM9, MTMR3, PWP1, ADAMTS13, LGI3, ATP6V0A4, RAG1, MEF2C, KIF3C, PRR13, AHNAK, BRK1, C10orf143, MBD5, RORB, ZNF586, ACTN3, TMEM33,
RASA1, AP1S3, NEK2, PDE5A, PIERCE2, CXCR5, ASNS, NEB, SPCS2, CA1, WBP1L, ZNF529, ATP5MF, SPATA33, B4GALT3, ATXN7L2, MAPK1IP1L, KLHL2, RMDN2, PPP1R11, NDST1, ANKRD16, H2BC15, KBTBD3, TMEM229B,
MRPS6, KCNIP2, ARHGAP8, NPPA, RSPO1, PTH2, TRPS1, TRAJ19, PYCR2, CHMP5, PPM1G, RBM11, WDR49, KCNK6, COG6, CSRP2, SYCE2, ST6GAL1, NUP205, ZCCHC9, IL19, ABHD14A, GALNT12, CLP1, ZNF547,
SAR1B, GPX8, RXFP1, MLC1, ZNF614, ABRAXAS1, SPOUT1, RNF20, GTF3A, EME2, UMAD1, ZNF382, ODAPH, KCNH2, MICALL1, FLVCR2, NAPA, KLHL22, ZBED4, UGT3A2, FGD3, KATNB1, LIPA, DENND11, CHRNA6,
CPNE3, OXSM, CPE, STK38, NIT2, DHRSX, COX15, TNIP2, SLC4A7, MELK, TK1, MADCAM1, CPTP, SPRYD3, RTCB, EXOC1, CYTH2, ANXA2, SAXO4, WDR44, PLRG1, SLC15A3, CREG1, MPP4, FZD3,
C2orf69, KREMEN1, OSGEPL1, KRTAP2-3, MRRF, ZBTB12, TXNDC5, TM2D1, IGSF9B, VWC2, TRBV5-3, TAB2, UBE2J2, C1QL3, NUP107, GTF3C5, EPSTI1, TRHDE, COL18A1, MTNAP1, CDCA8, CYP2U1, CHD3, TSLIG1, HMGN5,
RBMS1, TTC13, TSPYL5, ZDHHC24, TMEM209, NAA40, RSPH3, USH1G, IRF2BP2, EIF2A, RABEP1, RAD9A, FGF13, TSNAX-DISC1, DYNLT3, TXK, MBOAT7, PKD2L2, EIF4E, RPTOR, IGHV1-69-2, ZFPM2, ATG3, VNN3P, MKNK2,
VMA12, TCEAL8, CFAP52, DRAP1, TNKS, SNX2, XPO5, DOCK7, VSIG8, AAAS, TFIP11, HAS2, SLC35F1, IGLV1-51, APCDD1, SYN2, TMEM106A, ZNF366, PLXNA2, ATG9B, FIZ1, ALPK1, ATP2B1, DDX20, ANKRD44,
ABCA10, SMCO2, PDGFRL, RABGAP1, GNPDA1, ALDH9A1, MED8, CLIC2, SLC35B3, GPR160, GAS1, PYROXD1, HMGB3, LITAF, GTF3C2, IGSF22, CXCL16, COPZ1, EMC6, APOO, MAP4K1, MTCP1, DDX54, MAGOHB, MTX2,
LMNB2, SSC4D, PUM3, MTERF3, FOXK1, TMEM68, MDM4, GDPD1, FOXRED2, SNRPC, ZNF799, MVD, BTG2, FGF18, HPN, C3AR1, PIM2, CDK2AP1, GHDC, TRAFD1, FAM221A, YTHDF3, CCL4, SUGP1, RIMOC1,
TMEM271, C11orf65, ITPR2, TXNRD3, EMP1, STX4, CHD1, MINDY1, ZC4H2, UTRN, C1orf35, ZNF268, MSANTD2, SLC17A2, RPL15, PGAM5, IRAK1, SLC7A3, CWC22, NR2F1, DHTKD1, IL33R, BSCL2, RINL, PFDN4,
LYRM1, HORMAD1, ARHGEF12, GINS2, RALB, OMG, TMEM128, GAS7, CDC42EP5, C19orf73, CHRDL1, CDT1, ATOX1, STK10, GATAD1, UCN2, EIF2S2, ANAPC13, HADHB, PPM1N, TNFRSF6B, HACE1, GTF2H5, C3orf62, MUC12,
NFIB, TOMM6, GTF3C4, ERLEC1, CRYZL1, LRRC8A, POU4F1, C1QTNF1, EID2, WDR38, PSMG4, LHFPL2, TYSND1, GLCCI1, GATD1, VCAM1, NEU1, UGGT1, GYG1, PTHLH, PAK2, PTPRR, TECPR2, RPL11, P4HA1,
TTC22, AGAP2, STXBP5, RAB21, PDE11A, AP1AR, FGFR3, FHL3, NICN1, GAS2L3, FBXO22, APEX2, RASSF1, ITGA4, ZCCHC24, ZNF660, HIP1, CD3D, SCYL1, SLC32A1, FUS, RBM28, TOM1L1, RPF2, ACER3,
KCNJ8, MTSS2, RANBP3, SH3BP5, ZBTB47, TCF7, SCARF1, NIN, MORF4L2, PTS, NCKAP5L, HES2, TAB1, LIAT1, PPP1R15A, TSPAN13, MAP4K3, MOCS2, C9, LYSMD2, NCKAP1, FDPS, AUP1, CENPU, CNOT2,
CLEC11A, RABEP2, TLN2, NUP160, TXLNG, ABCA5, XXYLT1, PLPBP, ZNF772, MBD3, TREX2, PCLO, DDX52, MAN2B1, PROCA1, MTMR9, PUS7, ACTN2, CERS1, GRPEL2, ING4, ZNF593, ADGRA3, GFPT2, PARD6A,
LINC02694, DDAH2, ZNF57, MAST3, CHP1, NOAZFP, IFNGR2, MEMO1, LUC7L3, TPM3, NTRK3, ZNF675, UNC13B, TRIM4, PSD3, TSPAN3, C4orf33, MC3R, MTX1, STK35, MAP1LC3B, NAF1, LMBR1, ZNF581, COL27A1,
SRSF10, IPO13, SNRK, HPS3, LMBRD1, ZFP36L1, TMEM79, ST8SIA5, SMIM10L2A, GFM2, KARS1, CELF6, FLNB, HECW2, MYBPH, UFD1, HLTF, VAMP8, JUNB, ZAP70, BRIP1, VMAC, PRPF6, ARHGEF18, GPX3,
PTTG1IP, PROS1, GGA3, MYB, KCNQ2, SHD, MKRN3, PTGES3L, CLEC4C, AARSD1, C20orf204, RFX7, ADGRA2, MYO18A, IRF1, PGBD3, HNRNPR, ARID5B, GPR141, ALDH3A2, TMEM185A, LAIR2, AMD1, CAMP, CTSZ,
CCNB1IP1, LAMTOR5, TOR2A, E4F1, CCL24, ADGRE1, IRGQ, FAM133B, CBARP, SLC11A2, MGAT5, SCARB1, NPC2, MPI, ERGIC2, SPTSSA, VPS13D, YIPF7, MTM1, MRPL37, ZNF843, UBA5, PDXK, TNS2, ZNF302,
RPH3AL, TRIM11, WNT3, SNU13, PCDHB13, ZNF501, CDK2, SLC7A5, ZNF672, BCKDHB, TENM3, G3BP2, KDF1, SLC35A2, COMMD8, PPM1J, ELOC, SH3RF1, INCA1, VPS33B, TMEM119, TGFBR2, ZNF107, TP53BP1, PRIM1,
POLD1, LYSMD1, SCYL3, KLF11, HSBP1L1, ZPR1, FLRT3, RAD21L1, PACSIN1, PPIL3, GLIPR1L1, SLC22A14, CTNNB1, ATP2B2, TOPORS, KIAA0513, LBR, OR4K1, ARSK, CD40, PRPF18, MFAP4, POLR2H, EDC4, EGR1,
CHST11, CAPZA1, TLR10, SH3BGRL3, GZMK, CERT1, TTC39B, PROB1, ZFP91-CNTF, MYO15B, GLO1, PRCD, PAQR5, RBM15, CHST10, GRAMD2B, PCF11, STAM2, PI4KB, PLEKHO2, SLC25A21, PADI2, CCDC197, DLL4, DTYMK,
ATP11A, DBNDD1, CCDC142, ZSCAN30, PRDX3, FLT3, IL9R, SCG2, USP19, GRHL1, ALDH18A1, CIAO1, ANXA2R, ZNF814, CFL1, RDH10, PLVAP, LOXHD1, CLU, BUD23, STPG1, ESPN, YJEFN3, POLH, GMPR,
TALDO1, TERF2, DDIT4L, ERMN, PHF8, S100A4, PIK3R4, C6orf47, LRRC36, TRMT1, NTHL1, C3orf80, TRGJP2, MOSPD2, RLF, MRPL17, PTGES2, KRABD4, FRMD8, GNAO1, WDR90, ZMYM4, AKR1D1, FIMP1, GEN1,
ANTXR1, ATN1, IGLV5-45, NSMCE1, SLC71A3P, GSK3A, METAP2, COX7A2L, SLK, FBXO16, DDX55, SLC25A5, IFT22, PDE4A, MUC17, BLTP3B, OR51E1, H2BC9, MICOS13, QPRT, SPATS1, TMEM71, IL10RA, H2BC17, HLF,
KCNN1, CCDC62, TMEM63C, SGMS1, TSPAN14, NIP7, LAS1L, HFM1, CAT, MRPL15, CCDC57, ZNF582, TMEM243, ENTREP2, KCTD3, PPP4R4, EN1, KHDRBS1, C3orf36, GHITM, PLBD1, POGZ, COL12A1, SLC35G1, SPPL2B,
SH3GLB2, WASHC5, SRSF8, DAND5, UBE2I, YAP1, CMPK1, LGALS9C, RAB3C, PNMT, CTDSPL2, USP49, TRAPPC2, SCIN, STARD7, F5, KAT6A, RPS15A, PDSS2, ZNF212, PLOD2, SH3TC1, SAMM50, ZNF587B, KNOP1,
KLHL7, GPR62, ARL5A, LOXL2, DCAKD, ESCO1, GMFB, MTRES1, GTPBP4, RERE, MCM3AP, MYO5B, CHCHD7, HSP90AB1, PNPLA7, KCNK1, SHLD2, RASGRP3, SLC25A28, ACCS, ITPK1, RAB44, EPHX4, CLPB, MAPKAPK3,
C1orf232, TRIP10, GRSF1, TMEM216, SLC38A1, SNRPF, CD99L2, PPP1R2C, FBN1, IER5, MYO1D, SOCS7, TOX, PRKD2, ZNF736, ERI3, FAM50A, ACTL6A, ZBTB25, MAGED1, KIRREL3, CXCL3, PTX3, LHFPL7, TACO1,
SPON2, SEC24D, POU6F1, CARF, MLX, PRPF38A, TAF13, SCN1B, PRDM6, SLC2A6, RAB27B, PCNP, NSUN5, NDUFA6, KIF21A, C12orf42, ZNF628, CDYL2, ZNF844, IL21, PABPC1, KCNK17, ANKS3, COX8A, E2F6,
PPP2R1A, PCDHB2, CLDN16, ACVR1, PAXX, LDHA, NCEH1, FIGNL1, LSR, SLC12A1, USP30, SGSM3, STRA6, PSMD9, THBS3, UCHL5, UNC13A, SCAND1, LONP1, NRARP, TMEM218, HMGA2, CEP162, RAB27A, UTP20,
MAP3K4, GBA1, IL40, UTP25, CSRP1, ZNF397, NAP1L5, SLIT2, TAF9, CCDC125, NEURL1B, AP3B1, CHD4, CCDC3, BTBD10, IVNS1ABP, SNRPA, CLGN, NCAPH2, FOXC1, ZMYND19, PLIN2, CRACD, PHF11, ALG14,
ST13, JAKMIP2, CD3G, FCRLA, KDM7A, SUOX, OLIG2, IL4I1, NT5C, SHROOM3, B3GALT4, ALG6, PLPPR3, ZNF610, IFI27, NDUFB8, RASA3, NDUFB10, ATP5F1D, RNF207, PSME3, ASCC3, LASP1, EMCN, SNX16,
GPRC5C, METTL22, TRIM2, GLS2, OR2T4, HEMK2, AHSA1, LY75, KRT7, GEMIN7, ATPAF1, LDB3, FOXM1, TRIM6, ADAMTS6, RNASEK, PRKAG2, IQGAP1, ADAM12, POU3F2, TCF19, CHML, IGLV3-9, EOLA1, SNAI1,
DDX6, APOL4, LRWD1, FTCD, SNAI2, DLAT, PIP5K1C, TDRD5, COPS3, PNPLA8, PITPNM1, TNFRSF17, ZNF597, OGFOD3, PWWP2B, ZC3H8, EXOC2, GYPC, MYBPHL, RIOK1, ITPR1, RNPEP, ARRDC4, MIX23, SAFB,
PARD6G, RAB3IP, SLC39A10, H3-3A, POGLUT2, CAAP1, DNAJC9, BSN, NRIP3, MT-ND4L, DNER, NR1D1, ABRAXAS2, FAM135A, EFCAB14, UPB1, PLAAT4, EEF1A2, KLHL12, ACVR2B, IGHV7-81, PRR5L, DOT1L, UTP18, TIMELESS,
AEBP1, MOGS, CDC16, GIMAP6, GPN2, FRAS1, PRKAR1A, ROCK1, NRG4, TMEM126A, TENT5A, ASGR2, DNAJA2, CXCL12, SYBU, PAK1IP1, KLC1, PNMA2, RPL9, ARMC6, THBS1, TLE5, COL6A1, GEMIN6, SLC35E4,
NEURL2, GGCT, ADNP2, LYRM9, CIT, PDPR, GGACT, CEP250, SMC3, ARHGEF2, SH2D5, ITGB1BP2, CMTM5, HNRNPAB, FDXACB1, EHHADH, CYB5R5, FZD1, SLCO3A1, LILRB2, CASP8, ZNF621, MR1, LCN12, TTLL11,
ASNSD1, SLAMF7, COPZ2, CNPPD1, TAPBPL, MIER3, SAC3D1, PIDD1, UBE2L3, ZNF677, SLC68A1, BTN2A2, ANP32A, LEFTY1, KLHL3, FASTK, LZTR1, UBR1, CPT2, LRP1, JAG2, CDK10, IKZF4, EML5, VAMP4,
USP14, NDUFA8, ZNF236, GOSR1, TRIT1, TMEM266, MSH2, GNL1, RETN, SDC1, HMGN3, RAP1GAP2, ANKRD20A1, TMEM44, BOD1, TRIM28, MARCKSL1, AVIL, KIF5A, NFX1, TUT1, FAM167A, NPPC, ARPC4, PPP2R5D,
NDST3, TMEM168, WDR62, PHF13, BCL11B, SIAH3, PLEKHB2, JMJD6, DTHD1, ZNF703, PHYH, G6PD, SLIRP-OT1, DDI2, RUFY3, IGLJ4, RPL30, HMBS, ZFAND2B, SPIN4, CHCHD5, MZT2B, SLC25A26, RNF217, ATRN,
KIF7, PTPRCAP, ZBED2, BIRC7, BOLA3, ASF1A, ABHD17A, TMCC3, CEP350, RLIG1, SYNJ2BP, ZNF248, CYB5R2, DIABLO, SIRPG, HEPN1, PSD4, RPL27, TRMT5, SMC2, SPATA4, MLF2, BEX3, PPP1R9B, JSRP1,
SMIM12, MAN2C1, HBP1, ZBTB18, MAG, SATL1, TNFSF14, CHURC1-FNTB, TUBGCP6, SLC25A15, RPL7L1, PFN4, BEX4, TMEM235, H2AC7, RFC3, BAG5, NEURL4, NPHS1, SLC1A2, RCC1, SNX6, SOX7, RELL1, EEF1B2
